Gene set: dux4
Species: Homo sapiens
Database: Harmonizome dataset GeneRIF Biological Term Annotations
Set type: biological term
Association: gene-biological term associations from literature-supported statements describing functions of genes
Measurement: association by literature curation

Genes (7):
- CDKN1A (cyclin dependent kinase inhibitor 1A)
- CIC (capicua transcriptional repressor)
- DUX4 (double homeobox 4)
- DUX4L1 (double homeobox 4 like 1 (pseudogene))
- EWSR1 (EWS RNA binding protein 1)
- FSHMD1A (facioscapulohumeral muscular dystrophy 1A)
- PITX1 (paired like homeodomain 1)
